Organism: Mus musculus
Source: Gene Ontology annotations
Aspect: molecular function
Evidence codes: IBA biological aspect of ancestor; IEA electronic annotation; ISO sequence orthology; ISS sequence or structural similarity

Genes annotated directly (5):
- Aco1 (aconitase 1): enables, ISO
- Bola2 (bolA family member 2): enables, IBA
- Etfdh (electron transferring flavoprotein, dehydrogenase): enables, IEA; ISO
- Nubp1 (nucleotide binding protein 1): enables, IEA; ISS; IBA; ISO
- Nubp2 (nucleotide binding protein 2): enables, IEA; IBA

Genes annotated directly: enables, IEA (26):
AK157302, Aox1, Aox2, Aox3, Aox4, Cdk5rap1, Cdkal1, Ciapin1, Dpyd, Elp3, Fdx1, Fdx2, Isca1, Isca2, Iscu, Lias, Mocs1, Ndufs1, Ndufs7, Nfu1, Nubpl, Rsad1, Rsad2, Sdhb, Tyw1,
Xdh

Further genes annotated to more specific terms (22):
- Rtel1 (regulator of telomere elongation helicase 1)
- Dph2 (DPH2 homolog)
- Fxn (frataxin)
- Dph1 (diphthamide biosynthesis 1)
- Ndufv1 (NADH:ubiquinone oxidoreductase core subunit V1)
- Nthl1 (nth (endonuclease III)-like 1 (E.coli))
- Mutyh (mutY DNA glycosylase)
- Aco2 (aconitase 2, mitochondrial)
- Cisd2 (CDGSH iron sulfur domain 2)
- Mettl17 (methyltransferase like 17)
- Ireb2 (iron responsive element binding protein 2)
- Ndufs8 (NADH:ubiquinone oxidoreductase core subunit S8)
- Rfesd (Rieske (Fe-S) domain containing)
- Cmah (cytidine monophospho-N-acetylneuraminic acid hydroxylase)
- Polr3f (polymerase (RNA) III (DNA directed) polypeptide F)
- Slc25a39 (solute carrier family 25, member 39)
- Exo5 (exonuclease 5)
- Uqcrfs1
- Cisd1 (CDGSH iron sulfur domain 1)
- Aifm3 (apoptosis-inducing factor, mitochondrion-associated 3)
- Prim2 (DNA primase, p58 subunit)
- Cisd3 (CDGSH iron sulfur domain 3)

GO term: iron-sulfur cluster binding
Binding to an iron-sulfur cluster, a combination of iron and sulfur atoms.
Identifier: GO:0051536
Synonyms: Fe/S binding; iron sulfur cluster binding; iron sulphur cluster binding; iron-sulphur cluster binding
Parent terms: is a metal cluster binding
Child terms with annotated genes: 2 iron, 2 sulfur cluster binding (24); 3 iron, 4 sulfur cluster binding (3); 4 iron, 4 sulfur cluster binding (29)
